Organism: Homo sapiens
Source: Enrichr library Transcription Factor PPIs
Set type: proteins that physically interact with the named protein or belong to its complex

Genes (17):
- CTCF (CCCTC-binding factor)
- CTNNB1 (catenin beta 1)
- CTNND1 (catenin delta 1)
- CTNND2 (catenin delta 2)
- ELAVL1 (ELAV like RNA binding protein 1)
- FOXP3 (forkhead box P3)
- FYN (FYN proto-oncogene, Src family tyrosine kinase)
- GSK3B (glycogen synthase kinase 3 beta)
- HDAC3 (histone deacetylase 3)
- INSR (insulin receptor)
- KPNA2 (karyopherin subunit alpha 2)
- NCOR1 (nuclear receptor corepressor 1)
- RNF2 (ring finger protein 2)
- TCF3 (transcription factor 3)
- TCF7L2 (transcription factor 7 like 2)
- UBC (ubiquitin C)
- WDR48 (WD repeat domain 48)

Gene list: ZBTB33
